Organism: Sus scrofa
Source: Gene Ontology annotations
Aspect: cellular component
Evidence codes: IEA electronic annotation

Genes annotated directly (2):
- GPSM2 (G protein signaling modulator 2): located in, IEA
- NUMA1 (nuclear mitotic apparatus protein 1): located in, IEA

GO term: lateral cell cortex
The region directly beneath the plasma membrane of the lateral portion of the cell.
Identifier: GO:0097575
Parent terms: is a cell cortex region; part of lateral part of cell
